Gene list: TG(22:5(4Z,7Z,10Z,13Z,16Z)/14:0/22:5(4Z,7Z,10Z,13Z,16Z))
Species: Homo sapiens
Database: Harmonizome dataset HMDB Metabolites of Enzymes
Link: http://www.hmdb.ca/metabolites/HMDB54909
Set type: metabolite
Association: protein-metabolite associations by manual literature curation
Measurement: association by literature curation

Genes (34):
- APOA1 (apolipoprotein A1)
- APOA4 (apolipoprotein A4)
- APOA5 (apolipoprotein A5)
- APOB (apolipoprotein B)
- APOC3 (apolipoprotein C3)
- APOE (apolipoprotein E)
- CD36 (CD36 molecule (CD36 blood group))
- CEL (carboxyl ester lipase)
- CES1 (carboxylesterase 1)
- CETP (cholesteryl ester transfer protein)
- CPT1A (carnitine palmitoyltransferase 1A)
- CPT1B (carnitine palmitoyltransferase 1B)
- CPT2 (carnitine palmitoyltransferase 2)
- DGAT1 (diacylglycerol O-acyltransferase 1)
- DGAT2 (diacylglycerol O-acyltransferase 2)
- LIPA (lipase A, lysosomal acid type)
- LIPC (lipase C, hepatic type)
- LIPE (lipase E, hormone sensitive type)
- LIPF (lipase F, gastric type)
- LIPG (lipase G, endothelial type)
- LPL (lipoprotein lipase)
- MGLL (monoglyceride lipase)
- MOGAT1 (monoacylglycerol O-acyltransferase 1)
- MOGAT2 (monoacylglycerol O-acyltransferase 2)
- MOGAT3 (monoacylglycerol O-acyltransferase 3)
- MTTP (microsomal triglyceride transfer protein)
- P4HB (prolyl 4-hydroxylase subunit beta)
- PLB1 (phospholipase B1)
- PNLIP (pancreatic lipase)
- PNLIPRP1 (pancreatic lipase related protein 1)
- PNLIPRP2 (pancreatic lipase related protein 2 (gene/pseudogene))
- PNPLA3 (patatin like domain 3, 1-acylglycerol-3-phosphate O-acyltransferase)
- PNPLA4 (patatin like domain 4, phospholipase and triacylglycerol lipase)
- SLC27A1 (solute carrier family 27 member 1)
